Set: Monkeypox virus double-stranded RNA binding protein
Species: Homo sapiens
Database: Enrichr library Virus-Host PPI P-HIPSTer 2020
Set type: human proteins that interact, or are predicted to interact, with a virus or viral protein
Resource: http://phipster.org/

Genes (100):
- ADAR (adenosine deaminase RNA specific)
- APP (amyloid beta precursor protein)
- ARHGEF11 (Rho guanine nucleotide exchange factor 11)
- ARHGEF4 (Rho guanine nucleotide exchange factor 4)
- ARRB2 (arrestin beta 2)
- ATP1B1 (ATPase Na+/K+ transporting subunit beta 1)
- B2M (beta-2-microglobulin)
- BAG3 (BAG cochaperone 3)
- BRCA1 (BRCA1 DNA repair associated)
- CD8A (CD8 subunit alpha)
- CDK2 (cyclin dependent kinase 2)
- CSNK2A1 (casein kinase 2 alpha 1)
- CUL1 (cullin 1)
- CUL3 (cullin 3)
- DAAM1 (dishevelled associated activator of morphogenesis 1)
- DCUN1D1 (defective in cullin neddylation 1 domain containing 1)
- DHX30 (DExH-box helicase 30)
- DHX9 (DExH-box helicase 9)
- DIAPH1 (diaphanous related formin 1)
- DICER1 (dicer 1, ribonuclease III)
- DIDO1 (death inducer-obliterator 1)
- DTX3 (deltex E3 ubiquitin ligase 3)
- DUS2 (dihydrouridine synthase 2)
- EGFR (epidermal growth factor receptor)
- EIF2AK2 (eukaryotic translation initiation factor 2 alpha kinase 2)
- EIF3G (eukaryotic translation initiation factor 3 subunit G)
- ELAVL1 (ELAV like RNA binding protein 1)
- ENAH (ENAH actin regulator)
- ENO1 (enolase 1)
- EP300 (EP300 lysine acetyltransferase)
- EVL (Enah/Vasp-like)
- EZR (ezrin)
- FASLG (Fas ligand)
- FBXO11 (F-box protein 11)
- FMNL1 (formin like 1)
- FN1 (fibronectin 1)
- GNAI2 (G protein subunit alpha i2)
- GRB2 (growth factor receptor bound protein 2)
- GSK3B (glycogen synthase kinase 3 beta)
- HOXB2 (homeobox B2)
- HSP90AA1 (heat shock protein 90 alpha family class A member 1)
- HSP90AB1 (heat shock protein 90 alpha family class B member 1)
- HSPA4 (heat shock protein family A (Hsp70) member 4)
- HSPA5 (heat shock protein family A (Hsp70) member 5)
- HSPA8 (heat shock protein family A (Hsp70) member 8)
- ILF3 (interleukin enhancer binding factor 3)
- ITGA4 (integrin subunit alpha 4)
- KIR3DS1 (killer cell immunoglobulin like receptor, three Ig domains and short cytoplasmic tail 1)
- LILRB1 (leukocyte immunoglobulin like receptor B1)
- LILRB2 (leukocyte immunoglobulin like receptor B2)
- MEX3C (mex-3 RNA binding family member C)
- MRPL44 (mitochondrial ribosomal protein L44)
- MSN (moesin)
- NKRF (NFKB repressing factor)
- NPM1 (nucleophosmin 1)
- PALLD (palladin, cytoskeletal associated protein)
- PCLO (piccolo presynaptic cytomatrix protein)
- PDE4D (phosphodiesterase 4D)
- PFAS (phosphoribosylformylglycinamidine synthase)
- PIK3R1 (phosphoinositide-3-kinase regulatory subunit 1)
- POLDIP3 (DNA polymerase delta interacting protein 3)
- PRKRA (protein activator of interferon induced protein kinase EIF2AK2)
- PSMD1 (proteasome 26S subunit, non-ATPase 1)
- PSMD4 (proteasome 26S subunit ubiquitin receptor, non-ATPase 4)
- RAD23B (RAD23 nucleotide excision repair protein B)
- RBM15 (RNA binding motif protein 15)
- RNPS1 (RNA binding protein with serine rich domain 1)
- RPS3 (ribosomal protein S3)
- SFN (stratifin)
- SP1 (Sp1 transcription factor)
- SQSTM1 (sequestosome 1)
- SRC (SRC proto-oncogene, non-receptor tyrosine kinase)
- SRPK2 (SRSF protein kinase 2)
- STAT1 (signal transducer and activator of transcription 1)
- STAT3 (signal transducer and activator of transcription 3)
- STAU1 (staufen double-stranded RNA binding protein 1)
- STAU2 (staufen double-stranded RNA binding protein 2)
- STMN4 (stathmin 4)
- SUMO1 (small ubiquitin like modifier 1)
- SUMO2 (small ubiquitin like modifier 2)
- TARBP2 (TARBP2 subunit of RISC loading complex)
- TARS1 (threonyl-tRNA synthetase 1)
- TBP (TATA-box binding protein)
- TP53 (tumor protein p53)
- TRIB3 (tribbles pseudokinase 3)
- TRIM28 (tripartite motif containing 28)
- UBC (ubiquitin C)
- UBD (ubiquitin like modifier D)
- VARS1 (valyl-tRNA synthetase 1)
- VCAM1 (vascular cell adhesion molecule 1)
- VPS25 (vacuolar protein sorting 25 homolog)
- WASF1 (WASP family member 1)
- YLPM1 (YLP motif containing 1)
- YWHAB (tyrosine 3-monooxygenase/tryptophan 5-monooxygenase activation protein beta)
- YWHAE (tyrosine 3-monooxygenase/tryptophan 5-monooxygenase activation protein epsilon)
- YWHAG (tyrosine 3-monooxygenase/tryptophan 5-monooxygenase activation protein gamma)
- YWHAH (tyrosine 3-monooxygenase/tryptophan 5-monooxygenase activation protein eta)
- YWHAQ (tyrosine 3-monooxygenase/tryptophan 5-monooxygenase activation protein theta)
- YWHAZ (tyrosine 3-monooxygenase/tryptophan 5-monooxygenase activation protein zeta)
- YY1 (YY1 transcription factor)
